GAD Gene-Disease Associations
Organism: Homo sapiens
Source: Harmonizome
Gene-disease associations curated from genetic association studies

tau proteins: CDH4, UNC5C, UPP2
  disease cluster belonging to disease group neurological (Genetic Association Database)
alcoholism; disease susceptibility: ANKK1, DRD2
  disease cluster belonging to disease group chemdependency (Genetic Association Database)
coronary artery disease; diabetes, type 2; lipoproteins; longevity: PTPRA
  disease cluster belonging to disease group cardiovascular (Genetic Association Database)
arthritis, rheumatoid; coronary artery disease; crohn disease; crohn's disease; diabetes mellitus; hypertension; rheumatoid arthritis: DCTN5, NDUFAB1, PALB2
  disease cluster belonging to disease group immune (Genetic Association Database)
apoplexy; coronary artery disease; hyperhomocysteinemia; ischemic attack, transient; stroke; transient ischemic attack: MTHFR
  disease cluster belonging to disease group cardiovascular (Genetic Association Database)
adenocarcinoma; endometrial neoplasms: COMT, CYP19A1
  disease cluster belonging to disease group cancer (Genetic Association Database)
cirrhosis, alcoholic; esophageal cancer; head and neck cancer; liver cancer; pancreatitis, alcoholic: ADH1C
  disease cluster belonging to disease group cancer (Genetic Association Database)
hematopoietic outcomes, lead exposure related; lead: ALAD, VDR
  disease cluster belonging to disease group hematological (Genetic Association Database)
protein deficiency; recurrence; venous thrombosis: F2, F5
  disease cluster belonging to disease group unknown (Genetic Association Database)
asthma; drug hypersensitivity;: ADORA1, ADORA2A, ADORA2B, ADORA3
  disease cluster belonging to disease group immune (Genetic Association Database)
nonsyndromic hearing impairment: GJB2
  a form of hearing impairment that is not associated with visible abnormalities of the external ear or other signs and symptoms; the vast majority of hereditary hearing loss is nonsyndromic and can be associated with abnormalities of the middle ear and/or inner ear (Mammalian Phenotype Ontology, MP_0006328)
antiphospholipid syndrome; arteriosclerosis; lupus erythematosus, systemic; thrombosis: GP1BA, ITGA2, ITGA2B, ITGB3
  disease cluster belonging to disease group unknown (Genetic Association Database)
esophageal cancer; laryngeal cancer; oropharynx cancer: ERCC5
  disease cluster belonging to disease group cancer (Genetic Association Database)
cardiovascular diseases; diabetes mellitus; hyperinsulinism; insulin resistance; myocardial ischemia: LPL
  disease cluster belonging to disease group cardiovascular (Genetic Association Database)
asthma; dermatitis, atopic; eczema allergic; pulmonary disease, chronic obstructive: COL6A5
  disease cluster belonging to disease group immune (Genetic Association Database)
pemphigoid, mucous membrane: HLA-DQB1
  disease cluster belonging to disease group other (Genetic Association Database)
diffuse scleroderma; limited scleroderma; scleroderma, diffuse; scleroderma, limited: FCGR2A, FCGR3A, IL10
  disease cluster belonging to disease group unknown (Genetic Association Database)
schizophrenia with aggressive behavior: DRD4, MAOA
  disease cluster belonging to disease group psych (Genetic Association Database)
diabetes mellitus, type 2; hypertriglyceridemia; obesity: AVPR1A
  disease cluster belonging to disease group metabolic (Genetic Association Database)
cystic fibrosis; exocrine pancreatic insufficiency; pseudomonas infections: CFTR
  disease cluster belonging to disease group other (Genetic Association Database)
iga deficiency and common variable immunodeficiency: HLA-DQB1
  disease cluster belonging to disease group immune (Genetic Association Database)
inflammation; venous thrombosis: ESR1, TFPI
  disease cluster belonging to disease group immune (Genetic Association Database)
nephritis, interstitial; polycystic kidney diseases: NPHP1
  disease cluster belonging to disease group renal (Genetic Association Database)
non-syndromic neurosensory deafness (dfnb1): GJB2
  disease cluster belonging to disease group other (Genetic Association Database)
urothelial cancer: CDH1, GSTA1, NAT2, SULT1A1
  disease cluster belonging to disease group cancer (Genetic Association Database)
lewy body disease: APOE, GBA1, SNCA, SPP1
  A dementia and a synucleinopathy that is characterized by the development of abnormal proteinaceous (alpha-synuclein) cytoplasmic inclusions, called Lewy bodies, throughout the brain that results in progressive decline in mental abilities. (Human Disease Ontology, DOID_12217)
hypersensitivity, immediate; rhinitis: GATA3, IL13
  disease cluster belonging to disease group immune (Genetic Association Database)
diabetes mellitus type ii; diabetes mellitus, type 2; pancreatic neoplasm; pancreatic neoplasms: AGER, CAPN10, GLO1
  disease cluster belonging to disease group metabolic (Genetic Association Database)
myocardial ischemia; nervous system diseases; postoperative complications; stroke: APOE
  disease cluster belonging to disease group cardiovascular (Genetic Association Database)
breast neoplasms; neoplasms, hormone-dependent; prostatic neoplasms: SOD2
  disease cluster belonging to disease group cancer (Genetic Association Database)
